EIF3M
Homo sapiens, Enrichr library huMAP

Set type: proteins that physically interact with the named protein or belong to its complex
Resource: http://proteincomplexes.org/

Genes (12):
- EIF3J (eukaryotic translation initiation factor 3 subunit J)
- EIF3A (eukaryotic translation initiation factor 3 subunit A)
- PRRC2B (proline rich coiled-coil 2B)
- EIF3G (eukaryotic translation initiation factor 3 subunit G)
- EIF3CL (eukaryotic translation initiation factor 3 subunit C like)
- EIF3F (eukaryotic translation initiation factor 3 subunit F)
- EIF3C (eukaryotic translation initiation factor 3 subunit C)
- EIF3L (eukaryotic translation initiation factor 3 subunit L)
- EIF3E (eukaryotic translation initiation factor 3 subunit E)
- EIF3K (eukaryotic translation initiation factor 3 subunit K)
- EIF3D (eukaryotic translation initiation factor 3 subunit D)
- EIF3H (eukaryotic translation initiation factor 3 subunit H)
